# GO0032026 response to magnesium ion

Organism: Homo sapiens
Source: miEAA, miRWalk GO mature

microRNAs (47):
hsa-let-7f-5p hsa-miR-153-3p hsa-miR-17-5p hsa-miR-15a-5p hsa-let-7d-5p hsa-miR-193b-3p hsa-miR-15b-5p hsa-miR-155-5p hsa-miR-20a-5p hsa-miR-34a-5p hsa-miR-132-3p hsa-miR-449a hsa-miR-106b-5p hsa-let-7a-5p hsa-miR-302a-3p hsa-miR-196a-5p hsa-miR-98-5p hsa-miR-30a-5p hsa-miR-19a-3p hsa-miR-16-5p hsa-miR-124-3p hsa-miR-425-5p hsa-miR-338-3p hsa-miR-374b-5p hsa-miR-503-5p
hsa-miR-296-5p hsa-miR-16-1-3p hsa-miR-92a-3p hsa-miR-18a-5p hsa-miR-30a-3p hsa-miR-365a-3p hsa-miR-26b-5p hsa-miR-9-5p hsa-miR-335-5p hsa-miR-19b-1-5p hsa-miR-93-5p hsa-miR-424-5p hsa-miR-1-3p hsa-miR-195-5p hsa-miR-34b-3p hsa-let-7b hsa-let-7b-5p hsa-miR-302c-3p hsa-miR-183-5p hsa-miR-7-5p hsa-miR-21-5p hsa-miR-520b-3p
